Organism: Saccharomyces cerevisiae
Source: YeastCyc, ConsensusPathDB

Genes (9):
- ADH1 (alcohol dehydrogenase ADH1)
- ADH2 (alcohol dehydrogenase ADH2)
- ADH3 (alcohol dehydrogenase ADH3)
- ADH4 (alcohol dehydrogenase ADH4)
- ADH5 (alcohol dehydrogenase ADH5)
- ARO8 (bifunctional 2-aminoadipate transaminase/aromatic-amino-acid:2-oxoglutarate transaminase)
- ARO9 (aromatic-amino-acid:2-oxoglutarate transaminase)
- PDC1 (indolepyruvate decarboxylase 1)
- PDC6 (indolepyruvate decarboxylase 6)

Pathway: tyrosine degradation
